Organism: Homo sapiens
Source: Harmonizome
curated annotations of genes with biological processes

## cd4-positive, alpha-beta t cell cytokine production
Any process that contributes to cytokine production by a CD4-positive, alpha-beta T cell. (Gene Ontology, GO_0035743)
Genes: CD55, IL4

## regulation of glutamine family amino acid metabolic process
Any process that modulates the frequency, rate or extent of the chemical reactions and pathways involving amino acids of the glutamine family, comprising arginine, glutamate, glutamine and proline. (Gene Ontology, GO_0000820)
Genes: ATCAY, ATP2B4, NR1H4

## negative regulation of amniotic stem cell differentiation
Any process that stops, prevents or reduces the frequency, rate or extent of amniotic stem cell differentiation. (Gene Ontology, GO_2000798)
Genes: REST

## mesodermal to mesenchymal transition involved in gastrulation
The epithelial to mesenchymal transition process in which a mesodermal cell loses apical/basolateral polarity, severs intercellular adhesive junctions, degrades basement membrane components and becomes a migratory mesenchymal cell as part of the process of gastrulation. (Gene Ontology, GO_0060809)
Genes: EOMES

## endosome transport via multivesicular body sorting pathway
The directed movement of substances from endosomes to lysosomes or vacuoles by a pathway in which molecules are sorted into multivesicular bodies, which then fuse with the target compartment. (Gene Ontology, GO_0032509)
Genes: LYST, SNF8, SORT1, VPS25, VPS28, VPS4B

## embryonic camera-type eye formation
The developmental process pertaining to the initial formation of a camera-type eye from unspecified neurectoderm. This process begins with the differentiation of cells that form the optic field and ends when the optic cup has attained its shape. (Gene Ontology, GO_0060900)
Genes: STRA6, TWIST1

## regulation of mesenchymal cell proliferation involved in lung development
Any process that modulates the frequency, rate or extent of mesenchymal cell proliferation involved in lung development. (Gene Ontology, GO_2000790)
Genes: NFIB, PHF14

## negative regulation of protein processing involved in protein targeting to mitochondrion
Any process that stops, prevents or reduces the frequency, rate or extent of protein processing involved in protein targeting to mitochondrion. (Gene Ontology, GO_1903217)
Genes: LRRK2

## pre-replicative complex assembly involved in cell cycle dna replication
Any pre-replicative complex assembly that is involved in cell cycle DNA replication. (Gene Ontology, GO_1902299)
Genes: CDC45

## regulation of prostaglandin biosynthetic process
Any process that modulates the frequency, rate or extent of the chemical reactions and pathways resulting in the formation of prostaglandin. (Gene Ontology, GO_0031392)
Genes: ANXA1, AVP, AVPR1A, MAPK9, PTGS2, SIRT1

## bmp signaling pathway involved in nephric duct formation
A series of molecular signals initiated by the binding of a member of the BMP (bone morphogenetic protein) family to a receptor on the surface of a target cell, which contributes to nephric duct formation. (Gene Ontology, GO_0071893)
Genes: BMP4

## hac1-type intron splice site recognition and cleavage
The process in which the tertiary structure of a HAC1 type intron is recognized, and the endonucleolytic cleavage of the RNA at both the 5' and 3' splice sites occurs. (Gene Ontology, GO_0070055)
Genes: ERN1

## positive regulation of interleukin-23 production
Any process that activates or increases the frequency, rate, or extent of interleukin-23 production. (Gene Ontology, GO_0032747)
Genes: CSF2, IFNG, IL17A, IL17RA, MYD88

## negative regulation of appetite by leptin-mediated signaling pathway
A series of molecular signals initiated by the binding of leptin to a receptor on the surface of a cell, which reduces appetite, the desire or physical craving for food. (Gene Ontology, GO_0038108)
Genes: BBS2, BBS4, MKKS

## response to muscle inactivity involved in regulation of muscle adaptation
Any process that results in a change in state or activity of a cell or an organism (in terms of movement, secretion, enzyme production, gene expression, etc.) as a result of a muscle inactivity stimulus. This process occurs as part of the regulation of muscle adaptation. (Gene Ontology, GO_0014877)
Genes: CASQ1, FBXO32, HDAC4, MTMR4, MYOG, SCN5A

## positive regulation of memory t cell differentiation
Any process that activates or increases the frequency, rate or extent of memory T cell differentiation. (Gene Ontology, GO_0043382)
Genes: CD46, IL12B, IL12RB1, IL23A, IL23R, TNFSF4

## negative regulation of cytoplasmic mrna processing body assembly
Any process that decreases the rate, frequency, or extent of the aggregation, arrangement and bonding together of proteins and RNA molecules to form a cytoplasmic mRNA processing body. (Gene Ontology, GO_0010607)
Genes: PATL2

## intracellular sterol transport
The directed movement of sterols within cells. (Gene Ontology, GO_0032366)
Genes: ABCA1, ABCG1, NPC2, NUS1, STAR, VPS4B

## negative regulation of t cell mediated cytotoxicity
Any process that stops, prevents, or reduces the rate of T cell mediated cytotoxicity. (Gene Ontology, GO_0001915)
Genes: IL7R, LILRB1, PPP3CB, PTPRC

## symbiont intracellular protein transport in host
The directed movement of a symbiont's proteins within a cell of the host organism. The host is defined as the larger of the organisms involved in a symbiotic interaction. (Gene Ontology, GO_0030581)
Genes: DERL1, DYNLT1, IFIT1, TAP1, TAP2

## planar cell polarity pathway involved in cardiac muscle tissue morphogenesis
The series of molecular signals initiated by binding of a Wnt protein to a receptor on the surface of the target cell where activated receptors signal via downstream effectors including C-Jun N-terminal kinase (JNK) to modulate cytoskeletal elements and control cell polarity that contributes to the shaping of the cardiac muscle tissue. (Gene Ontology, GO_0061350)
Genes: WNT5A

## negative regulation of protein localization to cilium
Any process that stops, prevents or reduces the frequency, rate or extent of protein localization to cilium. (Gene Ontology, GO_1903565)
Genes: LZTFL1

## trna aminoacylation for mitochondrial protein translation
The synthesis of aminoacyl tRNA by the formation of an ester bond between the 3'-hydroxyl group of the most 3' adenosine of the tRNA, to be used in ribosome-mediated polypeptide synthesis in a mitochondrion. (Gene Ontology, GO_0070127)
Genes: AARS2, DARS2, EARS2, TARS2, YARS2

## negative regulation of transforming growth factor-beta secretion
Any process that stops, prevents or reduces the frequency, rate or extent of transforming growth factor-beta secretion. (Gene Ontology, GO_2001202)
Genes: LILRB1

## regulation of planar cell polarity pathway involved in cardiac muscle tissue morphogenesis
Any process that modulates the frequency, rate or extent of planar cell polarity pathway involved in cardiac muscle tissue morphogenesis. (Gene Ontology, GO_2000150)
Genes: LRP6

## positive regulation of sprouting of injured axon
Any process that activates, maintains or increases the rate of sprouting of an injured axon. (Gene Ontology, GO_0048687)
Genes: NTRK3

## positive regulation of neuromuscular synaptic transmission
Any process that activates or increases the frequency, rate or extent of neuromuscular synaptic transmission. (Gene Ontology, GO_1900075)
Genes: RAPSN

## regulation of oxidative phosphorylation uncoupler activity
Any process that modulates the frequency, rate or extent of oxidative phosphorylation uncoupler activity. (Gene Ontology, GO_2000275)
Genes: PARK7, PPIF, TWIST1

## modulation by virus of host apoptotic process
Any process in which a virus modulates the frequency, rate or extent of apoptosis of infected host cells. (Gene Ontology, GO_0039526)
Genes: BAD, BCL2L1

## positive regulation of sodium:proton antiporter activity
Any process that activates or increases the activity of a sodium:hydrogen antiporter, which catalyzes the reaction: Na+(out) + H+(in) = Na+(in) + H+(out). (Gene Ontology, GO_0032417)
Genes: ACTN4, CHP1, DRD4, TESC


Collection: GO Biological Process Annotations
